Organism: Rattus norvegicus
Source: Rat Genome Database disease ontology annotations
Evidence codes: ISO sequence orthology

Genes annotated directly (1):
- Abcc9 (ATP binding cassette subfamily C member 9): ISO from OMIM; ISO from ClinVar PMID:16199547

Disease: familial atrial fibrillation 12
A familial atrial fibrillation that has material basis in heterozygous mutation in the ABCC9 gene on chromosome 12p12.1.
Identifier: DOID:0061380
Synonyms: ATFB12
Parent terms: is a familial atrial fibrillation; is a autosomal dominant disease
